Organism: Mus musculus
Source: miEAA, GO Annotations indirect mature

microRNAs (45):
- mmu-miR-1195
- mmu-miR-129-5p
- mmu-miR-136-5p
- mmu-miR-185-5p
- mmu-miR-1896
- mmu-miR-1964-5p
- mmu-miR-21a-5p
- mmu-miR-3066-5p
- mmu-miR-3068-5p
- mmu-miR-3070-2-3p
- mmu-miR-3070-3p
- mmu-miR-3071-5p
- mmu-miR-3083-5p
- mmu-miR-3089-5p
- mmu-miR-3097-3p
- mmu-miR-329-3p
- mmu-miR-340-5p
- mmu-miR-3473a
- mmu-miR-3473b
- mmu-miR-3473c
- mmu-miR-3474
- mmu-miR-362-3p
- mmu-miR-380-5p
- mmu-miR-409-3p
- mmu-miR-425-5p
- mmu-miR-466f-3p
- mmu-miR-466i-3p
- mmu-miR-466q
- mmu-miR-467f
- mmu-miR-5104
- mmu-miR-5114
- mmu-miR-5119
- mmu-miR-5135
- mmu-miR-539-5p
- mmu-miR-590-5p
- mmu-miR-664-3p
- mmu-miR-669c-3p
- mmu-miR-669n
- mmu-miR-709
- mmu-miR-717
- mmu-miR-741-3p
- mmu-miR-7a-5p
- mmu-miR-7b-5p
- mmu-miR-804
- mmu-miR-882

microRNA set: mRNA cap binding complex (GO:0005845)
